# PD128091

Organism: Homo sapiens
Source: Probes & Drugs

Targets (5):
- MMP14 (matrix metallopeptidase 14): biochemical pActivity 4.3
- MMP2 (matrix metallopeptidase 2): biochemical pActivity 6.43
- ADAM10 (ADAM metallopeptidase domain 10): biochemical pActivity 8.04; cellular pActivity 5.0
- ADAM17 (ADAM metallopeptidase domain 17): biochemical pActivity 7.05; cellular pActivity 6.0
- MMP9 (matrix metallopeptidase 9): biochemical pActivity 5.35
